Set: abnormal pulmonary alveolar sac morphology
Species: Mus musculus (genes given as human orthologs)
Database: Harmonizome dataset MPO Gene-Phenotype Associations
Description: any structural anomaly of the small terminal dilation of the alveolar ducts around which the alveoli form pocket-like clusters (Mammalian Phenotype Ontology, MP_0010902)
Link: http://www.informatics.jax.org/searches/Phat.cgi?id=MP:0010902
Set type: phenotype
Association: gene-phenotype associations from phenotyping studies of knockout mice
Measurement: association by various assays depending on phenotype

Genes (11):
- ATXN1L (ataxin 1 like)
- CBY1 (chibby 1, beta catenin antagonist)
- COL27A1 (collagen type XXVII alpha 1 chain)
- EDN2 (endothelin 2)
- FSTL1 (follistatin like 1)
- GAK (cyclin G associated kinase)
- PECAM1 (platelet and endothelial cell adhesion molecule 1)
- RARB (retinoic acid receptor beta)
- SELENON (selenoprotein N)
- SNX5 (sorting nexin 5)
- TCF21 (transcription factor 21)
